PMC9538974-JCB 202111137 TableS3.xlsx-AD16 EX527 Up Genes GO BP-Unnamed 152
Homo sapiens, Enrichr library Rummagene signatures

Study: PMC9538974
Set type: gene sets mined from supplementary tables of open-access papers
Resource: https://rummagene.com/

Labelled up (13):
- A2M (alpha-2-macroglobulin)
- LRATD1 (LRAT domain containing 1)
- NAV2 (neuron navigator 2)
- FBXO32 (F-box protein 32)
- CYB5R5 (cytochrome b5 reductase 5 (putative))
- CDC25B (cell division cycle 25B)
- DOCK2 (dedicator of cytokinesis 2)
- AGAP1 (ArfGAP with GTPase domain, ankyrin repeat and PH domain 1)
- BRPF3 (bromodomain and PHD finger containing 3)
- RCAN2 (regulator of calcineurin 2)
- RRAD (RRAD, Ras related glycolysis inhibitor and calcium channel regulator)
- SVEP1 (sushi, von Willebrand factor type A, EGF and pentraxin domain containing 1)
- MT-ND5 (mitochondrially encoded NADH dehydrogenase 5)
